Organism: Mus musculus
Source: MSigDB 2026.2.Mm, GO biological process

Members (14):
- Epm2a (epilepsy, progressive myoclonic epilepsy, type 2 gene alpha)
- Fcsk (fucose kinase)
- Fggy (FGGY carbohydrate kinase domain containing)
- Galk1 (galactokinase 1)
- Galk2 (galactokinase 2)
- Gck (glucokinase)
- Gnptab (N-acetylglucosamine-1-phosphate transferase, alpha and beta subunits)
- Gnptg (N-acetylglucosamine-1-phosphotransferase, gamma subunit)
- Hk1 (hexokinase 1)
- Hk2 (hexokinase 2)
- Pfkfb1 (6-phosphofructo-2-kinase/fructose-2,6-biphosphatase 1)
- Pomk (protein-O-mannose kinase)
- Rbks (ribokinase)
- Tkfc (triokinase, FMN cyclase)

Gene list: GOBP_CARBOHYDRATE_PHOSPHORYLATION
carbohydrate phosphorylation
Exact source: GO:0046835
